# protein polyubiquitination

Organism: Xenopus tropicalis
Source: Gene Ontology annotations
Aspect: biological process
Evidence codes: IBA biological aspect of ancestor; IEA electronic annotation; ISS sequence or structural similarity

Addition of multiple ubiquitin groups to a protein, forming a ubiquitin chain.

Genes annotated directly (7):
- ube3b (ubiquitin protein ligase E3B): acts upstream of or within, IEA | involved in, IBA
- ube3c (ubiquitin protein ligase E3C): acts upstream of or within, IEA | involved in, IBA
- trip12 (thyroid hormone receptor interactor 12): acts upstream of or within, ISS | involved in, IBA
- rmnd5a (required for meiotic nuclear division 5 homolog A): acts upstream of or within, ISS
- dtl (denticleless E3 ubiquitin protein ligase homolog): acts upstream of or within, ISS
- dda1 (DET1 and DDB1 associated 1): acts upstream of or within, ISS
- peli2 (pellino E3 ubiquitin protein ligase family member 2): acts upstream of or within, IEA | involved in, IBA

Genes annotated directly: acts upstream of or within, IEA (15):
mkrn1, LOC105947414, traf3ip3, peli1, trim32, rnf126, hectd2, fbxl7, cul3, rnf115, rnf180, rnf152, mkrn2, mkrn3, ube3a

Genes annotated directly: involved in, IBA (37):
- ube4b (ubiquitination factor E4B)
- ube2h (ubiquitin conjugating enzyme E2 H)
- ube2a (ubiquitin conjugating enzyme E2 A)
- topors (topoisomerase I binding, arginine/serine-rich, E3 ubiquitin protein ligase)
- ercc8 (excision repair cross-complementation group 8)
- nhlrc1 (NHL repeat containing E3 ubiquitin protein ligase 1)
- wsb1 (WD repeat and SOCS box containing 1)
- ubox5 (U-box domain containing 5)
- stub1 (STIP1 homology and U-box containing protein 1, E3 ubiquitin protein ligase)
- trim2 (tripartite motif containing 2)
- rnf125 (ring finger protein 125, E3 ubiquitin protein ligase)
- ube2b (ubiquitin conjugating enzyme E2 B)
- hectd1 (HECT domain containing E3 ubiquitin protein ligase 1)
- fbxo28 (F-box protein 28)
- ube4a (ubiquitination factor E4A)
- rnf114 (ring finger protein 114)
- LOC116408934 (uncharacterized LOC116408934)
- trim3 (tripartite motif containing 3)
- marchf5 (membrane associated ring-CH-type finger 5)
- wsb2 (WD repeat and SOCS box containing 2)
- ube2r2 (ubiquitin conjugating enzyme E2 R2)
- rc3h1 (ring finger and CCCH-type domains 1)
- ubr5 (ubiquitin protein ligase E3 component n-recognin 5)
- XB5919442 (hypothetical protein LOC733811)
- cdc34 (cell division cycle 34)
- rnf166 (ring finger protein 166)
- ube3d (ubiquitin protein ligase E3D)
- shprh (SNF2 histone linker PHD RING helicase, E3 ubiquitin protein ligase)
- trim71 (tripartite motif containing 71, E3 ubiquitin protein ligase)
- ube2l3 (ubiquitin conjugating enzyme E2 L3)
- fbxo22 (F-box protein 22)
- fbxo4 (F-box protein 4)
- nhlrc3 (NHL repeat containing 3)
- marchf1 (membrane associated ring-CH-type finger 1)
- ube2u (ubiquitin conjugating enzyme E2 U)
- marchf8 (membrane associated ring-CH-type finger 8)
- ube2g2 (ubiquitin conjugating enzyme E2 G2)

Further genes annotated to more specific terms (34):
- znrf2 (zinc and ring finger 2, E3 ubiquitin protein ligase)
- ube2d1 (ubiquitin conjugating enzyme E2 D1)
- prpf19 (pre-mRNA processing factor 19)
- anapc1 (anaphase promoting complex subunit 1)
- anapc15 (anaphase promoting complex subunit 15)
- rnf168 (ring finger protein 168, E3 ubiquitin protein ligase)
- anapc16 (anaphase promoting complex subunit 16)
- hace1 (HECT domain and ankyrin repeat containing E3 ubiquitin protein ligase 1)
- anapc4 (anaphase promoting complex subunit 4)
- ube2e1 (ubiquitin conjugating enzyme E2 E1)
- anapc5 (anaphase promoting complex subunit 5)
- cblb (Cbl proto-oncogene B, E3 ubiquitin protein ligase)
- znrf1 (zinc and ring finger 1, E3 ubiquitin protein ligase)
- anapc2 (anaphase promoting complex subunit 2)
- cul1 (cullin 1)
- rbck1 (RanBP-type and C3HC4-type zinc finger containing 1)
- ube2n (ubiquitin conjugating enzyme E2 N)
- traf6 (TNF receptor associated factor 6)
- anapc13 (anaphase promoting complex subunit 13, gene 1)
- rbx1 (ring-box 1, E3 ubiquitin protein ligase)
- skp2 (S-phase kinase-associated protein 2, E3 ubiquitin protein ligase)
- ube2e3 (ubiquitin conjugating enzyme E2 E3)
- anapc10 (anaphase promoting complex subunit 10)
- traf2 (TNF receptor associated factor 2)
- rnf8 (ring finger protein 8, E3 ubiquitin protein ligase)
- amfr (autocrine motility factor receptor)
- rnf31 (ring finger protein 31)
- ube2s (ubiquitin conjugating enzyme E2 S)
- fbxo38 (F-box protein 38)
- spsb3 (splA/ryanodine receptor domain and SOCS box containing 3)
- ube2d4 (ubiquitin conjugating enzyme E2 D4)
- rnf146 (ring finger protein 146)
- bard1 (BRCA1 associated RING domain 1)
- cdc26 (cell division cycle 26)

Identifier: GO:0000209
Synonyms: protein polyubiquitinylation; protein polyubiquitylation
Parent terms: is a protein ubiquitination
Child terms with annotated genes: protein K29-linked ubiquitination (1); protein K27-linked ubiquitination (1); protein K63-linked ubiquitination (8); protein K48-linked ubiquitination (19); protein K11-linked ubiquitination (11); protein K6-linked ubiquitination (1); protein linear polyubiquitination (2); protein branched polyubiquitination (3)
